mitral valve inflammation
Mus musculus, Mouse Genome Informatics, Mammalian Phenotype annotations of single-gene genotypes

local accumulation of fluid, plasma proteins, and leukocytes in the mitral valve

Identifier: MP:0031516
Synonyms: inflammation of the bicuspid valve; left atrioventricular valve inflammation; left AV valve inflammation
Parent terms: is a cardiovalvulitis

Genes whose perturbation gives this phenotype (1):
- Tnf (tumor necrosis factor): Tnf<Bpsm1>/Tnf<+> PMID:26195802; Tnf<Bpsm1>/Tnf<Bpsm1> PMID:26195802
